Disease: autosomal dominant primary microcephaly 27
Species: Homo sapiens
Database: Rat Genome Database disease ontology annotations
Description: A primary microcephaly that is characterized by small head circumference apparent in early childhood and associated with global developmental delay manifest as delayed walking, inability to walk, impaired intellectual development, and poor or absent speech and that has material basis in heterozygous mutation in the LMNB2 gene on chromosome 19p13.
Identifier: DOID:0051038
Synonyms: MCPH27
Parent terms: is a autosomal dominant primary microcephaly
Evidence codes: IAGP association of genotype and phenotype

Genes annotated directly (1):
- LMNB2 (lamin B2): IAGP from ClinVar; IAGP from OMIM; IAGP from ClinVar PMID:25741868
